Organism: Homo sapiens
Source: Harmonizome dataset GO Biological Process Annotations 2025
Set type: biological process
Association: gene-biological process associations from curated gene annotations
Measurement: association by literature curation

Genes (10):
- APOD (apolipoprotein D)
- DHFR (dihydrofolate reductase)
- FOLR2 (folate receptor beta)
- GAP43 (growth associated protein 43)
- MAPK8IP3 (mitogen-activated protein kinase 8 interacting protein 3)
- MTR (5-methyltetrahydrofolate-homocysteine methyltransferase)
- NREP (neuronal regeneration related protein)
- RTN4RL1 (reticulon 4 receptor like 1)
- RTN4RL2 (reticulon 4 receptor like 2)
- TNNC1 (troponin C1, slow skeletal and cardiac type)

Set: axon regeneration
The regrowth of axons following their loss or damage. (Gene Ontology, GO_0031103)
Link: http://amigo.geneontology.org/amigo/term/GO:0031103
